# proton motive force-driven ATP synthesis

Organism: Candidozyma auris
Source: Gene Ontology annotations
Aspect: biological process
Evidence codes: IEA electronic annotation

The chemical reactions and pathways resulting in the formation of ATP driven by transport of protons across a membrane to generate an electrochemical gradient (proton-motive force).

Genes annotated directly: acts upstream of or within, IEA (11):
- CJI97_004018
- CJI97_003739
- CJI97_003582
- CJI97_003210
- CJI97_004329
- B9J08_003664
- CJI97_000027
- CJI97_005432
- CJI97_003821
- CJI97_001356
- CJI97_003218

Further genes annotated to more specific terms (1):
B9J08_003508

Identifier: GO:0015986
Parent terms: is a ATP biosynthetic process
Child terms with annotated genes: proton motive force-driven mitochondrial ATP synthesis (1)
